microRNA set: Recruitment of mitotic centrosome proteins and complexes
Species: Homo sapiens
Database: miEAA, miRPathDB Reactome mature

microRNAs (7):
- hsa-miR-16-5p
- hsa-miR-186-5p
- hsa-miR-193b-3p
- hsa-miR-200c-5p
- hsa-miR-378a-3p
- hsa-miR-550a-3p
- hsa-miR-92a-3p
